Gene list: hsa-miR-4286
Species: Homo sapiens
Database: Harmonizome dataset TargetScan Predicted Conserved microRNA Targets
Link: http://www.targetscan.org/cgi-bin/targetscan/vert_70/targetscan.cgi?mirg=hsa-miR-4286
Set type: microRNA
Association: target gene-microRNA associations predicted using conserved miRNA seed sequences
Measurement: association by computational motif search

Genes (157):
TCAF1, PSMD11, KHDC4, LRRC4, PTBP2, PPIL1, SECISBP2L, SEMA4F, ANKRD34A, TBX15, NPTX2, ATP1A3, WDR25, RNF43, USP42, PTGES3, FOXO4, RNF157, GLUL, GALNT1, GLS2, SLC23A2, PRKAG1, BCL2L11, UBE2R2,
PTPN9, PBX2, MDK, ZNF322, RGMA, NDST1, DLD, ADAMTS4, SEMA4G, FAXC, ANKRD52, KLHDC3, TTLL5, RIMS4, GPC2, MKNK2, ZBTB7B, SEZ6L, IL13RA1, PRICKLE2, DYNLL2, PHLDA1, HOXB9, RANBP10, TANC2,
PDCD6IP, NEURL4, ZFP36L1, TRAF7, RING1, POLR2F, RNF114, ABR, GRID1, HS3ST4, ATG9A, RORB, POU3F2, ORMDL3, HNRNPUL2, ATP2A2, GIGYF1, SP7, MSRB3, SNAP91, USP12, EEF2K, ZNF641, RCAN2, FAM117B,
NPEPPS, CBX5, KIF1C, ZNF304, GAB2, FOXA3, KREMEN1, PFN2, CASZ1, AP3B1, BRWD3, SGTA, RAP1B, ATXN7L3, ILF3, NSD1, BACH2, SLITRK4, NUS1, CYP26B1, TRAF3, MAP3K12, H3-3B, KCTD11, ESS2,
RNF170, RNF121, SLC16A9, ZHX3, OPCML, STAC2, RNF144B, PSMA5, TBL1XR1, GRAP2, TOMM40L, ZNF423, STUM, MIER2, ARFIP2, HIF3A, PTPRU, EMP1, CHTF8, SMG5, MPRIP, SMG6, PHF21A, SLC35F1, MRC2,
PLAGL2, TGIF2, GPAT4, MYOZ3, ZBTB47, SH3PXD2A, FXYD7, SEC14L5, LGALS8, MARK4, C22orf46P, KCNK5, POU2F1, FURIN, PRND, CTTNBP2NL, MIEF1, MARK2, CHIC1, JCAD, RNF222, EPB41L1, CRTAP, CELF3, LUZP1,
NEUROD2, KCNJ12, PLXNA1, BMP8A, N4BP3, PRDM16, CCND2
